GO term: CD95 death-inducing signaling complex
Species: Drosophila melanogaster
Database: Gene Ontology annotations
Description: A protein complex formed upon binding of Fas/CD95/APO-1 to its ligand. The complex includes FADD/Mort1, procaspase-8/10 and c-FLIP in addition to the ligand-bound receptor.
Identifier: GO:0031265
Synonyms: CD95 death-inducing signalling complex; CD95 DISC; Fas death-inducing signaling complex
Parent terms: is a death-inducing signaling complex
Aspect: cellular component
Evidence codes: IBA biological aspect of ancestor

Genes annotated directly (1):
- Fadd (Fas-associated death domain): part of, IBA
